Organism: Gallus gallus
Source: Gene Ontology annotations
Aspect: biological process
Further genes annotated only to more specific terms: 685
Evidence codes: IDA direct assay; IEA electronic annotation; ISS sequence or structural similarity

Genes annotated directly (5):
- CAPN3 (calpain 3): involved in, IEA; ISS
- JCHAIN (joining chain of multimeric IgA and IgM): involved in, IDA (has output dimeric IgA immunoglobulin complex) PMID:17237408; IEA
- RBP4 (retinol binding protein 4): involved in, IDA PMID:986177
- SLC2A1 (solute carrier family 2 member 1): involved in, IEA; ISS
- TTR (transthyretin): involved in, IDA PMID:986177

Genes annotated directly: involved in, IEA (37):
ADD2 ANKS4B APC ATPAF1 AXIN1 BECN1 CD247 DET1 DMD DMTN DNAJB12 DNAJB14 DRC1 FGB FGG GMNN HES1 HSF1 KMT2A LAMC1 LLGL1 MDM2 MITF NCKAP1L NEMF
OTX2 PEX14 PPID RIMS1 SLC25A46 SOX9 TFAP4 TRAF2 TSPAN4 USH1C USP25 YAP1

GO term: protein-containing complex assembly
The aggregation, arrangement and bonding together of a set of macromolecules to form a protein-containing complex.
Identifier: GO:0065003
Synonyms: cellular protein complex assembly
Parent terms: is a cellular component assembly; is a protein-containing complex organization
Child terms with annotated genes: MHC protein complex assembly (15); peptide antigen assembly with MHC protein complex (15); SRP-dependent cotranslational protein targeting to membrane, signal sequence recognition (2); tubulin complex assembly (6); signal complex assembly (2); NADH dehydrogenase complex assembly (31); SCF complex assembly (2); COP9 signalosome assembly (3); synaptic vesicle priming (13); cytochrome complex assembly (28); protein-RNA complex assembly (136); myosin filament assembly (5); mitochondrial respiratory chain complex assembly (67); integrin activation (7); respiratory chain complex II assembly (2); SNARE complex assembly (6); SAGA complex assembly (1); TCR signalosome assembly (1); proteasome assembly (13); pore complex assembly (13); COPII vesicle coat assembly (8); clathrin coat assembly (16); chaperone-mediated protein complex assembly (14); protein polymerization (60); protein complex oligomerization (169); kinetochore assembly (22); dense core granule priming (3); radial spoke assembly (1); protein-DNA complex assembly (65); protein-lipid complex assembly (7); proton-transporting two-sector ATPase complex assembly (13); mitochondrial outer membrane translocase complex assembly (1); axonemal dynein complex assembly (26); death-inducing signaling complex assembly (1); podosome assembly (4); DNA repair complex assembly (5); canonical inflammasome complex assembly (1); non-canonical inflammasome complex assembly (1); integrator complex assembly (1); heterotrimeric G-protein complex assembly (1); beta-catenin destruction complex assembly (1); Wnt signalosome assembly (1); eukaryotic translation initiation factor 2 complex assembly (1); TORC1 complex assembly (1); RNA polymerase I assembly (1); RNA polymerase II core complex assembly (1); RNA polymerase III assembly (1)
